# autosomal dominant vitreoretinochoroidopathy

Organism: Drosophila melanogaster
Source: Alliance of Genome Resources disease annotations
Evidence codes: IEA electronic annotation

A hereditary retinal dystrophy characterized by abnormal chorioretinal hypopigmentation and hyperpigmentation typically lying between the vortex veins and the ora serrata for 360 degrees and other ocular developmental anomalies that has material basis in heterozygous mutation in the BEST1 gene on chromosome 11q12.3.

Associated genes (3):
- Best1 (Bestrophin 1): implicated via orthology, IEA based on BEST1 (Hsa)
- Best2 (Bestrophin 2): implicated via orthology, IEA based on BEST1 (Hsa)
- Best3 (Bestrophin 3): implicated via orthology, IEA based on BEST1 (Hsa)

Identifier: DOID:0111569
Synonyms: ADVIRC; Vitreoretinochoroidopathy; Vitreoretinochoroidopathy, Autosomal Dominant, With Nanophthalmos; Vitreoretinochoroidopathy dominant; vitreoretinochoroidopathy with microcornea, glaucoma, and cataract; VRCP
Parent terms: is a autosomal dominant disease; is a choroid disease; is a hereditary retinal dystrophy
